Anterior cingulate area, dorsal part, layer 1
Mus musculus, Enrichr library Allen Brain Atlas

Set type: genes expressed above or below the brain average in a brain structure
Resource: http://www.brain-map.org/

Up-regulated or higher (301):
Aatf, Abcb7, Acmsd, Actr8, Adam29, Adh4, Adhfe1, Adra2c, Afap1l1, Agmo, Ahctf1, AIM1, Aldh1a3, Angptl3, Ankrd27, Apbb1, Arid5a, Arl16, Armc1, Asb1, Asb15, Asb6, Atg4a, Atg9b, Atl1,
Atoh8, B3galt1, Bak1, Bank1, Bcor, Blvrb, Bpifa2, Brd1, Btn2a2, C12ORF57, C15ORF39, C15ORF40, C17ORF53, C18ORF8, C1ORF52, C4ORF46, C5ORF63, C9ORF131, C9ORF40, Ca5a, Cacna1s, Calhm6, Camk1g, Capn5, Ccdc125,
Ccnb3, Cd3g, Cd72, Cdk10, Cdk2ap2, Cenpp, Chchd4, Chd1, Chit1, Chrna9, Cib2, Cib3, Cldn2, CLEC18B, Clec4d, Cnot8, Cog3, Col22a1, Cox18, Csn2, Csrnp3, Ctdp1, Cuzd1, CXORF65, CXORF66,
Cyp24a1, CYP2C9, Daxx, Dcstamp, Ddit3, Ddx3y, Dek, Dhx16, Dnajc21, Dock5, Dpep2, Dtwd1, Dyrk2, Ebi3, Eif1ad, Eif2s2, Epas1, Epor, Exoc5, Fabp3, Fam151b, Fbxl12, Fermt2, Fgf2, Flnc,
Fosb, Foxd4, Foxi3, Foxk2, Fut4, Gata1, Gfra2, Gipc1, Gnl1, Gnl2, Golph3l, Gpat3, Gpat4, Gpr19, Gpr33, Greb1l, Grm3, Gspt2, Gsx2, Guca1a, Haus1, Heg1, Hephl1, Higd1c, Hkdc1,
Hoxb6, Hpgd, Hrh4, Hspbp1, Ifrd1, Il10, Il6, Ing2, Ints3, Kcnb2, Kcng2, Kcnmb1, Kcnn4, Kdm4d, KIAA0391, KIAA1244, KIAA2026, Kiss1r, Klhl31, Lactb2, Leo1, Lep, Lhfpl4, Lims2, Lingo2,
Lman1l, LOC101929327, Lpcat1, Lrp4, Lrrk1, Lrtm1, Lsr, Ly6d, Marchf9, Mcat, Mcph1, Mfap5, Midn, Mmgt1, Mmrn1, Mrps34, Msl3, Mtmr12, Mxd1, Myl2, Mzf1, Nectin3, Neu1, Neurl2, Nfxl1,
Nhlh1, Nit1, Nlgn1, Nlrc3, Nol4, Nos3, Nr2c2, Nubp2, Nxph2, Ogfod2, OR13C8, Or1d2, Or2ag1, Or4e2, Or4q3, Or51i2, Or5i1, Oxa1l, Padi2, Padi4, Pax7, Pcdha6, Pde4b, Pfn4, Pheta2,
Phf5a, Pir, Piwil2, Pjvk, Pkd2l2, Plac8, Plpp7, Pm20d2, Pmpca, Polr2k, Pop7, Ppm1g, Prag1, Prdm15, Prdm6, Psapl1, Psmb10, Psmg3, Ptger3, Ptpn14, Ptprcap, Ptprh, Rab20, Rab33a, Ralgapb,
Rest, Rnase9, Rnf114, Rorc, Ros1, Rprd2, S100a6, Sack1b, Sec11a, Sec61b, Septin9, Serinc4, Serpinf2, Sh3yl1, Slc16a3, Slc22a14, Slc5a2, Slc61a1, Slc67a1, SLCO6A1, Smurf2, Smyd3, Snx24, Specc1l, Spg7,
Ss18, Svil, Taf1, Tas1r3, Tbxa2r, Tctn2, Tead1, Tes, Tex11, Tfam, Thada, Tlcd2, Tle2, Tmem121, Tmem240, Tmem45a, Tnfrsf11a, Tnfrsf13c, Tnnc1, Tom1l1, Tpd52, Trib1, Trpm1, Ttll9, Txlng,
Txndc2, Ube2e3, Ube2o, Ubtd2, Ulk3, Unc45a, Usp37, Utp4, Vps4b, Wdr83, Wfdc8, Wipi2, Xcl1, Yeats4, Yipf1, Yy1, Zan, Zbtb7b, Zfp341, Zfp354b, Zfp511, Zic4, Zmynd15, ZNF565, ZNF616,
Zpbp

Down-regulated or lower (300):
Ccdc82, Jkamp, ZNF773, Ctsd, Abat, Slain1, Hcfc1, C11ORF53, Gfra1, Tnfrsf17, Dach1, Pnpo, Slc44a1, Rps13, Arpc4, Myom1, Pla2g4c, Ccna2, Slc4a2, Ecel1, Lrrc1, Lnpep, Sox11, Aga, HIST1H2BI,
Rnf208, Pdzk1ip1, S100a16, Zfand2a, Calb2, Csrp1, Foxj3, Flywch2, Bend6, Rere, Agpat2, Cplx1, Aspa, Slc45a3, Batf, Stard9, Crot, Mrpl39, Cacna2d2, Atp2c1, Cox19, Ift52, SERPINB1, Fbxo44, Cidec,
Ubp1, Sgpp2, Sema3f, Gatm, Drd2, Rdx, Zfp423, Mtrr, Mast2, Pde9a, Thsd7b, Aldh1l1, Acsl6, Atpaf1, Nde1, Eef1a2, Nub1, Aldoa, Tmem63a, Cep170, Arf1, Kazn, Myo1c, Mog, Btn1a1,
Abhd4, Hepacam, Cndp2, Rpl35a, Rps24, Svop, Asb7, Klkb1, Pou2af1, Phf10, Ttyh2, Qdpr, Cldn11, Cd3e, Scara5, Rfk, Myh7, Bcap31, Zbtb20, Gngt2, Bach1, Plp1, Anapc13, Srpk1, Tspan4,
Rec8, Ergic2, Clic6, Ccpg1, Mbp, Cdc42ep1, Cdkn1b, Gsn, Tyms, Ddx5, Glt8d1, Myo1d, Pik3c2b, Carhsp1, Chgb, Cacng5, Lrrc49, Ltbp3, Commd5, Syt3, Inpp5f, Nfkb1, Abhd14b, Tspan9, Bcl2l12,
ZNF606, Tuba1a, Nsfl1c, Osbpl9, Sema6d, Slc36a4, Usp54, Dbi, Fam199x, Fbln1, Arhgef10, Banf2, Ugdh, Leng8, Tmprss15, ZNF449, Il21, Fbxl4, Plk1, Retreg1, Dnm3, Tubb4a, Ephb1, TMEM110-MUSTN1, Dll1,
Arrdc3, Myh14, Braf, Fnbp1, Mast1, Trim59, Gltp, Pctp, Deaf1, Dnajc15, Th, Aaas, Armcx1, Gpr84, Adss1, Kcnj10, Ndrg1, Lgals8, Cpa6, Nrsn2, Tmem125, Atp5po, Peg10, Evi2a, Tmem61,
Plekhg3, Endod1, Zhx1, Tacr1, Sox10, Gsto1, Abhd3, Spink5, Magel2, Phgdh, Pa2g4, Bpi, Aldh5a1, Tpmt, Kifc1, P2rx5, Cdk5, Dennd5a, Ogdh, Cbx1, Plekhb1, Baz2b, Wdr33, Cdkn2d, Rbms3,
Pkp1, Tceal6, Lamp1, Ffar2, Aig1, Prrc2a, Sarnp, Acsbg1, Tnnt3, C3ORF38, Lipa, Atp5pf, C1qtnf6, Chrna4, Kcnj16, Ca14, Klhl24, Inpp4b, Cimap1d, Eml6, Itgb4, Elavl2, Cenpw, Rab30, Rhog,
MGC50722, Spry1, Gas2, Smarcal1, Gmps, Hs3st3a1, Mag, Ptgr2, Vasp, Rnf13, Parvg, Tbrg4, Eps15l1, C18ORF21, Gnat1, Fkbp14, Rerg, Erlin2, Pacs2, Cachd1, Ddr1, Map2k6, Gabrp, Tead2, Axl,
Nefh, Bbs10, Slc9a7, Cox10, Dennd1b, Icos, Rassf9, Cd209a, Kif5b, Cmtm5, Gckr, Cdc25a, Rgs3, Naaa, Tspan2, Col4a2, Dtx3, Gjc3, Lama1, Slc25a36, Txnl4a, Shkbp1, Pik3r4, Ube2c, Sptlc2,
Cryab, Lmo1, Fam120b, Zdhhc20, Tmem205, Btla, Grina, Hnf1a, Ripk4, Fgl2, Yipf7, Exosc3, Ca2, Zfp638, Zc3h8, Wscd1, Oprm1, Fgfr3, Hc, C14ORF37, Prr5l, Gprc5b, Lig1, Hif1a, Arhgap22
